# regulation of calcium ion-dependent exocytosis

Organism: Xenopus tropicalis
Source: Gene Ontology annotations
Aspect: biological process
Evidence codes: IBA biological aspect of ancestor; IEA electronic annotation

Any process that modulates the frequency, rate or extent of calcium ion-dependent exocytosis.

Genes annotated directly (1):
- syt7 (synaptotagmin 7): acts upstream of or within, IEA | involved in, IBA

Genes annotated directly: involved in, IBA (16):
- syt3 (synaptotagmin 3)
- syt8 (synaptotagmin 8)
- LOC100497338 (synaptotagmin-1)
- syt5 (synaptotagmin 5)
- syt2 (synaptotagmin 2)
- syt10 (synaptotagmin 10)
- syt1 (synaptotagmin 1)
- syt9 (synaptotagmin 9)
- syt13 (synaptotagmin 13)
- LOC100496796 (synaptotagmin-4)
- syt12 (synaptotagmin 12)
- syt11 (synaptotagmin 11)
- syt6 (synaptotagmin 6)
- syt17 (synaptotagmin 17)
- syt15 (synaptotagmin 15)
- syt4 (synaptotagmin 4)

Further genes annotated to more specific terms (9):
baiap3 cacna1c cacna1f cacna1s cbarp doc2a doc2b rph3a rph3al

Identifier: GO:0017158
Parent terms: is a regulation of regulated secretory pathway
Regulates: regulates calcium-ion regulated exocytosis
Child terms with annotated genes: negative regulation of calcium ion-dependent exocytosis (1); positive regulation of calcium ion-dependent exocytosis (7); regulation of dense core granule exocytosis (1)
